Organism: Macaca mulatta
Source: Gene Ontology annotations
Aspect: molecular function
Evidence codes: IEA electronic annotation

Genes annotated directly (1):
- DIO1 (iodothyronine deiodinase 1): enables, IEA

GO term: thyroxine 5-deiodinase activity
Catalysis of the reaction: 3,3',5'-triiodo-L-thyronine + iodide + acceptor + H+ = L-thyroxine + acceptor-H2.
Identifier: GO:0033798
Synonyms: inner ring-deiodinating pathway
Parent terms: is a oxidoreductase activity, acting on X-H and Y-H to form an X-Y bond
